# intracellular part (part 1 of 4)

Organism: Homo sapiens
Source: Harmonizome dataset LOCATE Predicted Protein Localization Annotations
Set type: cellular component
Association: protein-cellular component associations by sequence similarity to localization sequences
Measurement: association by computational motif search

Any constituent part of the living contents of a cell; the matter contained within (but not including) the plasma membrane, usually taken to exclude large vacuoles and masses of secretory or ingested material. In eukaryotes it includes the nucleus and cytoplasm. (Gene Ontology, GO_0044424)

Genes (10875):
HMGN1, ACAP3, HIF3A, FBXL19, L3HYPDH, DHX16, LURAP1L, PDCD6IPP2, CFAP20, CD99L2, CCDC70, CEP76, CPNE7, FARP2, ABCA3, NAGPA, CD99, LINC00326, ANKRD33, ATP2C2, PPP2R2C, B3GNT8, BLOC1S4, MARS1, CAPS2,
L3MBTL1, MAP3K10, DDX56, NBPF4, ELK1P1, GRM7, PPP1R16B, MB, MAPRE1, NCKAP1L, PCNP, ARHGEF7, CYTOR, C15orf61, ELN, CTDSPL2, C6orf47, ACP3, LOC730668, BCRP1, FAM161B, PLEKHH2, CSRP2, C8orf74, NR2C2AP,
GAL3ST4, HOXB7, CHTOP, JHY, HEPACAM2, KSR2, FBXO28, MAFF, PGC, PPT2, ESRRG, H1-10, PHF6, CSK, PATL2, CRK, ACSS1, MAB21L2, OLAH, EME1, MYC, HSF2, ITIH1, ISG15, CENPW,
CAPN10, DOC2B, ETNPPL, LENG9, ELL2, NCOR1, KLHDC7B, KLHL13, NBPF3, CFAP65, OSMR, MMUT, NOL8, CCNH, PER1, LOC389895, OLR1, IZUMO3, PAGE3, PPP1R18, GPAT3, PPDPF, GAPVD1, LMX1B, HELZ2,
ITGB1BP1, ANKRD20A20P, POLI, DLST, CNTN2, NXPH2, FLT1, AREL1, LINC02145, MTMR6, DAZ4, FRMD6, LOC647983, DDOST, NBEAL1, PCDH11X, GID4, BEAN1, BCO2, GALK1, AOC1, VCF1, PADI1, COX6B1, NHLRC2,
LAMA1, CX3CR1, LIMD2, MRPL45, PKD1L2, ADARB1, PIP4K2B, MSLN, ARHGEF34P, BEND7, CEP350, MRPS2, MLF2, ARHGAP40, MLANA, HNF4G, ITGB3BP, LOC647859, GIGYF2, MTF1, ACMSD, NECAP1, LINC02817, LANCL3, APOA5,
PDE5A, MTFR2, ICE1, CNOT2, IQCF3, ELMOD3, HOXB13, ADIG, GNB5, C19orf33, COPZ2, H2BC9, CRYBB1, HLA-DQA1, CDR1, MFAP3, INSC, ELFN1, GSTA2, CTDP1, OCIAD2, HOOK1, ABCA4, MMADHC, ATPAF1,
C11orf91, PLEKHA8P1, LOC729545, CPM, TSLIG3C, MEF2A, NUP155, ATP9B, LRIF1, IL31, FAM91A1, HMGN5, NUTM2B, NRXN3, CNTNAP4, ARHGAP32, IGF2-AS, LIAT1, NIFK, MYO18A, EIF2AK2, LOC646743, GMFB, ARHGAP11A, CASC16,
MCRIP2, BZW2, EPS15L1, PPARA, CHFR, ITPR1, DPPA3, DNAH10, CT45A5, PEAK3, BCL2L15, GOLGA8K, MYO1D, ADH1B, ALKBH6, GRXCR1, NDST4, PDE6A, CCDC89, NLRC5, CT45A1, MVB12A, KIFC2, FASTKD3, CLASRP,
MMP24, DLEU1, BHMT, LAMTOR2, PPP1R2, HLCS, MICALL1, PDE1B, ATP6V1A, FAM110D, PPP2R2A, GAGE1, ADAT1, CCDC50, FSCB, FAR2, GATAD2A, FAM90A18, AUTS2, ANKRD1, PHEX, P2RX6, JPH4, COLQ, ATF5,
NEDD8, MRPL47, MRPS26, NBR1, ABCB5, TIMCC, ISX, PCBP1, ADGRG2, PLEKHD1, PIK3C2A, ATF2, LINC01260, HIGD1A, FOXF1, CDC5L, HENMT1, PPP1R15B, FAM74A3, PMS2P12, CCDC78, GORASP2, C1orf210, FOXR2, PIN4P1,
P2RX5, PPP1R17, PGAM4, FAM171A2, ATP2B3, CDHR5, FAXDC2, INO80C, LINC00239, FAM30A, ELF2P4, MACC1, GOLGA6A, EBLN1, BCL2L2, AJM1, NDEL1, DICER1, CDIPTOSP, ATP1B2, LANCL2, IGKV1OR-3, KYAT3, OXSR1, KRT74,
KIR2DL2, LENG1, ANXA4, ACSF2, KRT18P51, PAWR, PCID2, EMC10, MSANTD4, FGA, ARID3C, NELFE, DOK7, ARMCX2, LRRK1, GEMIN7, MUM1, POLL, LAMTOR5, PAK3, CXorf58, CD22, PGBD3, CD6, ASAP1-IT1,
TCIM, ELOVL5, FAM13A-AS1, CLIC4, ESPL1, DAO, PDZRN4, IL23R, DPY19L1, C1QBP, POLR2MP1, MMS19, PCM1, COX15, ERRFI1, ATP6V1C2, KRABD3, LOC646767, ATP2A2, MAN1C1, LOC646665, CFAP97, KRAS, AURKC, ARHGAP5,
C3, POM121L12, TMEM131L, GEMIN2, AMZ1, ARHGAP30, LOC729458, FAM193B, PPP2CB, PDCL2, PGGHG, HCP5, EZR, H2BC3, DCBLD1, ASB5, BRCC3, LPIN3, C9orf50, HGS, HMX1, PPP2R3A, DCAF4L1, MEAF6, DEFB114,
CCDC92, LPCAT1, JRK, ZFTA, NPR2, NFATC2, HLA-DRB1, PPFIA4, MAD2L2, MICU3, DSE, GUCY1A2, GRHL3, DONSON, CWC25, HYKK, CARD14, EDC3, ASPHD1, ADAT2, COMMD6, MOCOS, FAM220BP, GSTA1, NPM1,
PALLD, ENKUR, FUT4, LGI4, DENND4B, ARPC4, TLNRD1, DNAJC24, KLC2, MSANTD2, HERC2P2, PIK3R4, HTT, HBA1, MISP, FBXO42, LARP6, LOC645645, CLCA1, EFNB2, FUT7, GPX7, CHPF, MID1IP1, DENND2C,
POLE3, CPT1A, MGAT5, HEPACAM, MRPL54, MAPKBP1, ABHD14B, GRK1, CMTM4, IRX1, LRRC17, RPP38-DT, ZNG1F, ACYP1, PPIAP28, BHLHE23, ATP8B4, MPZ, HNRNPAB, CCNT1, IDI1, GEMIN4, IFT80, FBXW10, CNNM2,
DEDD, C1QTNF8, HNRNPA1P20, ASB17, IFT25, CCDC33, NDUFA8, MCTP2, ATPAF2, DHRS13, CENATAC, ARL8B, PAXIP1, SPMIP6, ARG1, AMBN, CDRT15P2, NPRL3, ENOX1, GGNBP2, ALDH5A1, MBD5, C11orf58, C11orf97, DLG3,
ATP11C, ARL2BP, ATP6V0D2, GNG10, LSM1, LOC342541, PPM1E, EFCC1, GOLGA6C, ERCC2, CD4, CCDC9, CAPN9, KIF19, LTF, BOLA1, IDH2, NME4, CCNYL2, HNRNPCL2, DNAJB5, OSCAR, PIK3R5, CYP26B1, POMT1,
IL22RA1, GRIP1, PCDH19, FLYWCH1, DBNDD1, TENT4B, PEX39, NUDCD3, PLEKHM2, BRPF1, KLK7, CIAPIN1, HVCN1, HBQ1, DCLK3, ALCAM, B3GALT1, CRABP1, INA, DND1, CEP192, ATP5F1C, KDM4A, ARFGEF1, PIWIL2,
DCLK2, ENTPD1, PHB2, ALOX12, LRCH4, GTF3C5, CA13, ERMP1, DLGAP5, HEATR5B, LINC00479, NECAB1, DPRX, CTAGE9, GPR158, MUCL3, BSND, NFE2L3, NRXN2, KCNK7, GPD1, ITGAX, NDUFB11, CDK16, CCDC73,
ARID5A, ASPHD2, LOC645739, ARL6IP5, ACAN, IFTAP, FAM117A, PDHB, CMBL, COTL1, LOC728024, EIF3K, NDUFB6, LINC02915, LOC441870, CFAP54, FAM111A, NDUFAF1, LOC646903, DRC7, BCORP1, GNAL, DCAF4L2, LARS1, NAA11,
CCDC18, INPP4B, BUB1, ATAD2B, FBXW7, MFN2, PIKFYVE, FBXO27, C19orf25, NKG7, ERICH1, LOC646804, COL11A2, CNN3, AP2M1, ISCA2, HNRNPA0, CDADC1, KRT14, ENTPD7, LVRN, MRPL44, ADAM15, DEF8, NPAS2,
FGD1, IRF9, ENO2, DAOA, DBNL, CDKN2C, HSD11B1L, DIP2B, CASP4, ANKRD30B, PGR, ACTN3, KCNK2, DCAF8L1, FSCN1, SACK1D, CLIC5, TEKTIP1, CAD, PAPOLA, BCL2L1, EME2, OXCT2, DRC11L, MGAT1,
HKDC1, GOLGA8N, HSPBP1, PGBDF, CCDC169-SOHLH2, MED7, LOC391343, FNTA, FAM90A10, DCTPP1, LOC647323, NEMF, HDAC3, ACSL6, LINC01344, HSPA4, DDX21, LRRC14, GUK1, EFHD1, LOC401068, MNX1-AS1, INSL6, IL4I1, NDNF,
UQCC6, AKAP4, ZBED8L, EEF1DP1, MAN2C1, FTH1P19, CDK15, CLIC2, GDI1, H1-8, FUOM, PGPEP1L, ARHGAP17, MMP17, C22orf42, HSPA5, ARHGEF26, CAPRIN2, ETFB, CYTH3, SACK1H, TOGARAM1, LTBP1, ITPRIP, GLG1,
EIF5AL1, KCNJ2, HSP90AA2P, IRF4, EIF3G, CPED1, BAX, MAPK10, MIEF2, LILRB1, FHL3, FARSA, DNAH12, IPO4, SLX9P1, ANKRD30BP3, CALML3, LONRF2, PLRG1, LOC644145, DDX20, CDC42EP4, ACSF3, PIM1, NCOA4,
KDM5B, VPS35L, LINC00869, MAGEB18, HOXC9, MKNK1, ANGPT2, ARHGAP4, OSER1, GNG7, KRT222, FKBP15, KRT17, LRIT3, KIF26A, PARP12, OXTR, NPC1L1, CENPS, FBXO21, HSBP1, LEMD3, C16orf86, CD52, BTN3A2,
AHRR, GTPBP6, KDM7A, LOC128192, AGL, MBD1, NDUFS5, DDX42, PHLDA2, KBTBD13, CD68, GART, KRT24, GBA2, GNRH1, CD34, PHIP, PRKRIP1, DMRT3, SIRAL1, ANKRD11, PHC2, MEF2B, ABCA12, BSPRY,
ANKRD54, ANKRD13D, COG5, LINC03033, ARF5, NXNL2, AKR1B10, CTNNBL1, PCSK9, DCHS2, ATP2B2, BROX, IKBKG, MIR3976HG, C11orf24, MANEAL, AMACR, LOC113230, DNPEP, MCOLN2, COX14, ANKMY2, PAX7, PAPPA2, POLR3K,
CAV1, PLCH1, LOC654342, LRRC74A, CEP162, CSTF2T, PUDP, ABCB10, PRMT6, ENO4, GLRX5, TAMALIN, MSL3B, METRN, DUBR, IHH, CCNJL, CBLL1, CIBAR1, ABHD12B, IFITM2, MYOG, HOXB1, PNISR, BCAS4,
MAP2, CLN5, ERI2, GNAO1, MRPL43, CATSPERB, HAPSTR1, KIRREL2, KIR2DL5A, EIF2S3, PALS1, ATXN3, HPGDS, GBP3, GOLGA6D, PLCXD3, LSMEM1, MYBL1, FBXO36, LOC390705, ERVFRD-1, MCMBP, GTF3C1, GPT2, HSD3B7,
G3BP2, FOXRED1, CDX1, ANKRD26P1, DSTN, ARRDC1-AS1, C6orf132, INF2, GAREM2, ABHD4, BSG, MTA3, BTBD2, PCYOX1, PPARD, IFT140, ARMC7, PTPA, CPEB2-DT, ECEL1P2, GON4L, HERC5, DCP1B, SNHG32, KLHDC10,
PAX9, ABLIM3, KIF26B, AEN, B4GALT4, CCDC81, PLCZ1, BET1L, KIAA1191, METTL6, CADPS, ANKRD33B, ATXN7L2, CAMK2G, LSP1, DUX4L4, ASXL1, PDCL, INPP4A, CCT3, ECRG4, LOC649330, BCAR3, NECAB2, POLD2,
MYL3, ARMCX3, ABAT, MRPL32, LINC01168, GSDMB, GCLM, DDAH2, DAPK2, KLHL26, AIG1, LOC255187, CATSPER1, CCDC13, GSG1, KCTD16, PITHD1, HABP4, ERAS, B4GALT1, FOXE3, CLEC4D, DEFB104A, CDK19, MRPL16,
PIANP, HDHD3, KLHDC2, MEDAG, CACNB4, DCAF8, BTNL8, CYP4F10P, DAP3, FOXN4, HRCT1, DDHD2, NR2F6, CYP4F22, GRIK1, NFKBIA, CAMKV, BTBD7, C6orf163, HPS3, CFAP107, HAUS6, LRTM3, FAM177A1, CCDC137,
LGALS3, CEBPB, INMT, CDH7, CCDC120, ATAT1, B4GALT6, QTMAN, DCAKD, NLRP9, FNDC3B, IREB2, FETUB, PCNX4, PPP2R2D, KRT79, ARL5C, FEM1B, BCL6, ADI1, ESPNP, FAR2P1, FRMD1, MON2, CYP3A5,
DR1, FDX2, NEURL4, GPC1, HMGB1P26, JADE3, CSDE1, CDK8, MEGF6, MYF5, NME6, HPCAL1, GAS2L2, LOC442132, KMT2C, LRRC18, DIO1, CMA1, C2, PGAM2, NEU2, PCDHGC5, MACROH2A1, DMXL2, APOB,
LPIN1, NDUFB1, CCDC71, PRORP, FAM231A, PRIMPOL, KCNE2, PAPOLG, AS3MT, KHNYN, CALM1, KDM3B, POLR2J2, FAM215B, PDE6B, MYDGF, CYB5R1, DIP2C, ARL6IP6, NUP43, CAPN8, BAK1, MIER2, MTDH, PDCD4,
HMGB3, CASP7, FLJ38894, ARMC8, MRPL55, MORN1, ABCB8, GPIHBP1, MZT1, B4GALNT2, POLR2J4, LOC646268, ATG12, CHST10, ARL6IP1P2, MMP16, FAM162B, COX7B, MTMR1, ALDOB, PLCD3, MECP2, EIF4B, FAT1, B3GNT2,
DLEC1, KRT84, HOOK2, PRKD3, PRDM12, MLH3, EHD1, MARCHF6, IQCB1, PKN1, LINC00960, ATP6V1D, ASH1L-AS1, LINC02167, EWSR1, PASD1, ANKRD24, CARMIL3, NUPR1, EEF1G, CYYR1, MARCHF10, CEBPZ, NTPCR, GALNTL5,
GAGE8, CPSF6, HMGB2, PAFAH2, COPS7A, DHDH, GPATCH3, TEDC1, LCN1P1, DPP9, MID2, CLSTN1, PGBD2, HHLA2, GLTP, IDH3A, DVL1, ABT1, ELP3, FOXD4L5, NRP1, MYBPH, LINC01189, FABP3, BANP,
C10orf120, LCK, FABP12, GMCL1, NBPF12, FAM181B, CLDN12, PNMA2, EFHC1, NXPH3, CHST13, LOC283440, DNAL4, MIGA2, MROH7, CASP8AP2, HCRT, DDX52, FBH1, DTD1, HECTD2, DDX47, NGEF, OGFR, KRT15,
AIP, BSN, PHYHIPL, HEXIM2, ABHD17A, FAM89A, ORC3, PRAF2, PLEKHO2, DIRAS1, FXYD2, DNAJC13, AGO3, MAML3, MYOM3, CYP8B1, CHRD, LOC653071, ALPI, LSR, PITPNM2, LYPLAL1, OGDHL, HSD17B10, AGTPBP1,
MBD3L1, ALKBH8, MLX, CIZ1, ATP5MJ, CTPS1, GBX2, CASKIN1, KERA, FLT3, NAGK, HNRNPH3, LGMN, CSRNP2, CD200R1L, ARHGAP20, EXOC6B, ATXN7L3, VCF2, DCAF16, MOSPD2, PRICKLE2, LRRC42, MCM9, B3GALT6,
CD248, HSPA12B, PLA2G4C, RUBCN, CDH23, IFT81, HPCAL4, DNAI2, MED6, GK2, KAT6A, GALNT3, KCNAB3, IFI6, AASDH, GPATCH4, IQGAP1, GLIS2, CEP131, ARRB1, MYH7B, GNAI3, NCF2, ARLN, CLIC1,
H1-7, ADPRM, FAM110C, TENT2, HSPBAP1, CRNN, AK4P3, LRRC47, CTBP1, PDK4, ARF3, PLEKHA4, PFAS, FEM1A, CRACR2A, CCDC15, GP6, PLEKHM1, FLJ43315, CRYGN, ATP2B1-AS1, DHRS1, MMP28, KLHL4, CAB39,
CEP68, LSM3, MXD4, BOP1, ANXA13, GOLGB1, LINC01560, DTNA, HS3ST2, IPO9, ANKRD18A, LHX9, AP4B1, OTUD5, NRIP1, IFNL1, JAML, PPFIA2, MS4A10, COX7A2P2, EIF4E, CELF4, CARD8, APOO, NKX2-2,
AVL9, A2M, CIDEB, GSTM2, NTM-AS1, DBF4B, LOC400099, LGALS14, DNASE2, MDH1B, C8orf33, ELAVL3, LOC653653, CCDC93, PLOD2, LOC401677, IGBP1C, CHCHD2P8, MANBAL, LARGE1, HK2, FAAP100, KRT87P, C10orf62, EHBP1,
H2BC15, LOC389842, ILK, PARN, BICRA, CETN2, PIR, NEIL1, CFAP184, FN1, COPB2, PPIL6, APOC3, EXOC4, ENOPH1, MSH6, API5, FOLH1, MTX1, CSMD1, ICMT-DT, BCOR, LOC643486, LOC440040, GLDC,
MACROD1, APBB1, BOD1L1, LARGE2, LDLRAD4, ABL1, LOC391771, MGST3, NEDD4, CD300LB, GSTM1, POLQ, SLC66A3, EDEM3, ANP32D, FOLR2, HGSNAT, H2BW2, C19orf38, PCYT1B, HOXA9, INTS6L, CPXCR1, HTRA2, KMT2D,
LRRIQ1, NKX2-4, PAX5, ABCA7, MICOS10, ENTREP1, DCLK1, FANCL, GTF2IRD2B, EEF1A2, MIMS1, FERMT3, CPT1B, TAFA4, KLHL23, BPIFA3, GTF2H1, NPC1, MVB12B, ERCC5, PIP5K1B, AP3B2, FSIP1, OVOL1, GNPDA2,
HBS1L, EDARADD, CPLANE1, CCDC69, FGR, F8, PEA15, EPG5, PAIP2, PNPLA10P, MYL6, JADE2, NDUFS1, CPS1, DOCK8, CHEK2P2, GOLGA6L4, KCNQ2, H2BC21, ODF2L, ERP44, EVPL, CEP95, PLBD1, CREB3L2,
LOC400867, CD2, CERK, DUX4L6, IFT122, DYNC1H1, ALG12, MATCAP1, NSUN4, LOC390998, HDX, MAGEA11, MAGEB16, GPR179, DLEU7, MDM4, PLEKHA2, AKIRIN2, GIMAP2, FAM120AOS, VPS50, DSCAML1, OCIAD1, AP1S2, DRC11,
KLHDC8B, MED14, ACTN1, LOC644893, C3orf38, CCL21, DLX3, MCEMP1, NPM1P28, NOX4, MCRS1, HAND1, LBR, CDC25B, LOC284023, MYH6, GRIN1, ETV5, GDAP2, ITGA3, HSPA14, FBXO2, ANKS6, LOC643373, HNRNPLL,
PLEKHB1, NBPF7P, BEST4, OGFRL1, MRPL53, DOK4, MAN1A2, CFAP92, GGA3, ACO1, DUSP12, FLOT2, LRCH3, PPP2R5A, COL17A1, MRPS30, ASCL4, MED12, CCSAP, MRPS6, BAIAP2L2, LOC440864, DAPK1, FAAP24, PRAM1,
B4GALT7, PCED1CP, LACTB2, KIF24, PC, DNAJB14, FBXO22, LRWD1, DESI1, BLID, NOL4, LOC643576, GLUD1, MAFG, MCU, COQ10A, GMPS, MIXL1, CEP250, ELFN2, CAPZA1, EMC7, PLVAP, NIPSNAP2, ACCS,
DLG5, KCTD20, LOC646736, PUM3, PKIA, EIF4E3, BRSK1, BTD, MARVELD2, ZNF407-AS1, PAX3, CHDH, KXD1, MICAL2, NUP50, BMS1, OBSCN-AS1, IRAK4, MDGA1, IDS, HBE1, PDZD4, HEATR5A, DENND10P1, COL5A1,
NDUFA6, GDAP1L1, MAPRE2, CCDC177, CNTN5, ISM2, PLS1, LIAS, HCG18, MYOM2, LYPD8, CELF6, DEFB129, CDNF, FGL1, LINC02898, MRPL30, HMOX2, QNG1, FCHO2, ADK, IL4R, EBAG9, GSTM3, NAA16,
GSX2, GATD1, C22orf23, HYAL1, FOXS1, LRRIQ4, GSC2, LRRC26, GZMB, DERA, CFAP77, CABP5, BAIAP2L1, GSTM5, MARK2, LST1, DDX39B, AARSD1, LAPTM4A, C19orf12, ALPG, MTHFD2L, CRYGB, NLRP6, IFNAR1,
AKIRIN1, ASH2L, PCCA, GLYATL3, PCSK1, PHYHD1, LOC645086, CCDC17, KCTD13, GPX4, DRG1, CCDC14, IL17RD, MAB21L4, LOC387939, HAUS3, PABPC5, LOC653155, ECH1, OR7E85P, MYBPC3, GARIN4, LOC653160, CDY1, KLHL24,
IKZF4, NAALADL1, MYL5, PANK1, FTCD, HOXA1, CENPC, GPR137B, FAM111B, OMA1, MRPL21, MROH3P, LOC647208, POP7, ANP32BP1, L1CAM, NPTX2, CFL2, ARL13B, BORCS7, GOLGA8T, LINC00472, GUSBP4, IFT38, LMAN1L,
IRS4, ATG4D, FAM90A24, ANKRD7, IPO8, MALRD1, PIF1, FAM153B, GYPB, AKAP14, NICN1, BACH2, MAGI3, KDM3A, DIS3L2, FYTTD1, EXOC6, ITGA6, SNORC, ARGFX, NUP88, KCTD8, ERICH5, NR2C1, GYG1,
MAPK13, GAPDH, CFDP1, LYRM7, CREB3, EFCAB12, LSM6, DCAF8L2, CCT8L1P, ACBD4, PIK3R6, HDAC7, FAM216A, EHF, CHD1, IL5RA, HMCES, ERF, MSX1, ARL14EPL, HMGCL, LOC151174, NSMCE3, DNAJB2, MTSS1,
LIG1, DNAJB11, CDON, MARCHF7, OTX2, CTSH, ASPSCR1, CHST6, MATN4, AIRIM, INO80E, TEX47, CEP295, LOC645598, LRP2BP, DEUP1, NOXRED1, EPS8, INPPL1, LOC441259, DGUOK, GRPEL2, NHSL2, ADCK5, CHAT,
FRG1, DGKK, CCNO, SANBR, ICA1, GET3, DHX40, BMAL1, AURKB, MYLIP, MAPK8IP2, NECAB3, PLEKHA3, CCDC34, LOC284577, HAUS8, PMS2, BRD9, GARIN1B, HECTD1, MB21D2, MAP3K11, AK9, KASH5, OTP,
DBNDD2, MAMDC2, NMRK1, NACA, PPP1R12C, GH1, NAXE, B3GNT5, OSTF1, NDUFB2, OBSCN, MPLKIP, BAAT, ARL14, GPRASP2, PCTP, POT1, CLASP1, CD84, C9orf85, HLA-B, MICOS13, MECR, ATP8A2, C1orf159,
CNTN1, CDK3, NUP62, SCP2D1-AS1, BTBD17, LOC647654, BTG2, ORAI2, APLN, LOC644172, TERB2, EMILIN3, C8orf44, ARHGEF38, CCDC8, KCTD17, MRPL15, ANKRD45, NOL9, KRABD2, ANKRD49, HOXB9, SACK1G, AATF, MED17,
DMRTC1, PPP1R36, CRP, COMT, COX16, CCAR2, PLCL1, AHCYL2, PFDN5, MTFP1, DRICH1, CCNB1IP1, SGF29, CILK1, FBXO24, POFUT1, CAB39L, MESP1, MARK3, FIRRE, KDM1A, CCDC102B, IL38, INSYN1, POU3F2,
CSRP1, ODR4, HOXC4, EPAS1, ACTN4, ALDH3A2, FBLN2, DNAL1, NAP1L6P, PRR23E, WASHC5, MAGEL2, HMGN2P46, ARHGAP33, CCNA2, LARP7, PMFBP1, GLI1, GNG4, ARHGAP24, PRKAA1, BEST2, HSD17B2, AP2S1, NTRK2,
MCM4, ADCY10, ADO, CHCT1, DGCR6, DYRK1A, LHX8, MED13L, GNB1, CDC20, CDKN1B, BCL2L14, NFYA, NEU3, FTHL18P, CMIP, ARHGAP12, FERD3L, MAPKAPK2, GOLGA4, ONECUT1, MAP3K2, DAB2, TASOR2, PRIM2,
LAMP1, ENTPD8, LEPROTL1, GPBP1L1, BACC1, CYRIB, LOC401442, FGFR1, ARFGAP2, NET1, MBLAC1, MIR99AHG, AHCTF1, MFF, DGCR8, NGB, NR1D2, KDF1, GSDMA, FCER1A, DDX50, CRYL1, CUTA, C19orf67, COL28A1,
DCUN1D4, NMNAT2, PATL1, DDR1, POP1, CHCHD2P9, DENND4A, KEAP1, CUL2, AANAT, GARIN5A, LINC00471, CYTH1, PCBD1, GBP4, ASPNAT, LRBA, ARPP19, MRPS5, GAMT, PPP3R1, CDK5R2, MAGED4B, CTNNAL1, GALNT7,
HNRNPH2, NPAS4, OAZ1, PIGN, CLCA4, EIF4G3, COL13A1, ABHD2, KRT1, ARHGDIA, DNASE1L3, DHX38, PPP4R1, DIP2A, GRIFIN, PRKACB, LRP5, DTX4, FNDC3A, LSM11, BRINP1, COG4, CORO6, ARHGAP11B, EIF1AX,
AXDND1, ACACB, OXCT1, ARL15, ADCY8, LIMD1-AS1, DNAJA1, BTN2A1, ACADM, CNNM3, COL21A1, AP1G2, IP6K3, FKRP, PKP1, GUCY1B2, HSPA1L, DUS4L, ACE, CERS5, CCDC97, IFRD2, NUP214, POU2F2, ARPC3,
BEND3, DUSP7, DHRS7C, C2CD2L, AIRE, EFR3A, CFAP90, PI4KB, LOC400655, BRSK2, LOC646482, RBIS, PPP2R5C, ATAD3A, EEF1A1P12, CDKN3, PPP1R2C, IGLL1, PIH1D1, REX1BD, LCN9, CCDC51, CIAO2B, LOC642643, CBFA2T2,
EIF3IP1, PRDM7, KIFC1, PHGR1, ANKRD62, NXT1, DVL3, ARG2, HEY2, NUDT5, LASP1, KCTD18, MCM8, ADGRA3, CRY2, CCNYL3, H1-5, LSM7, MEIS3, IKBKE, C5orf46, MYBL2, ALG1, DMC1, LOC283914,
A3GALT2, PPP6R3, HES4, DYNLL2, NCKAP5L, MTA2, LDB1, ADAMTS6, DUSP22, ARHGEF25, DUSP5, COMTD1, HELT, GAS2L3, EPB41L4B, MSH5, PRAMEF4, ANXA2, NGRN, DAZAP1, LAMTOR1, ARHGEF39, CA4, HSPA6, CAVIN3,
ARHGAP35, NCALD, DNASE1L2, ETV6, ACP7, HAGH, IMPDH2, NRXN1, CDHR1, PAPSS2, CEP126, DCDC2, CHM, LOC645937, ATF7IP2, ADGRA2, IFNLR1, PBX1, ATXN7, ASB8, DTX3, PAH, CLEC4G, BTLA, GHITM,
ANKRD40CL, GUCA1C, ATF7IP, GABRQ, DNMT3A, KPNA7, DSEL, LRP1, ABI3, CYB5D1, PDHA2, LOC100506422, KIFAP3, ADH5, AP3S2, MANEA, EHMT1, AJUBA, IGF2BP3, MYLK3, GOLGA7, BLOC1S6, HEMK2, NOP56P1, LRRFIP1,
PRKCI, BLTP2, ARPC2, EPYC, AIDA, NOD2, CREB5, NIT2, NARS1, CYB5R3, FBXW4, NSUN7, MED8, MKRN3, PDCL3, C9orf40, FEM1C, CELF2, EML5, PMS2P3, GLA, PRM2, NSDHL, PLAGL2, LOC645139,
ALG1L1P, MNX1, GCDH, FLJ43681, LOC100506127, HOXA7, CHKB, DDX53, LOXHD1, GFI1, NDUFA3, LILRB3, POLDIP3, FOXP1, GOSR1, CD300LF, CT83, GARRE1, DOCK3, CTCF, MEX3D, ALG1L2, IPMK, GPD2, AVIL,
VPS26C, LBH, ETFA, HPSE, CREBBP, FMN2, IRAK1, CACNA1A, PLCB4, BICC1, PFKM, COX4I1P1, PALM2AKAP2, PKP4, PGA3, GATA4, PLEKHF2, ATP12A, CHD9, CTSC, POC5, FLJ20518, DNAJC2, FUT5, NIBAN1,
FLJ13224, COLEC11, KLHL32, MEF2C, FAM90A12, DEFT1P, INTS8, LOC648570, KIFBP, PDCD7, FOXG1, GAA, NUTM1, ANXA3, GCKR, ARRDC5, ENTHD1, PLD2, OTUD6A, NIF3L1, PDLIM4, CARS1, NPAS1, ATG10, C6orf89,
APBA2, C1orf56, ARHGAP15, BLNK, CIMAP2, CDS1, PRB3, MYOF, HMHB1, CNKSR1, HHCM, FAM3D, LOC102725035, ASCL2, CDKN2A, PPP1R12A, AP1M1, PIGT, DIAPH1, FAM9C, MAP7, ATG7, LARP4, ATP13A5, NPL,
CEP63, KIN, PPP1R3E, CUEDC2, HMGCLL1, NACC2, AGFG1, CPTP, ATXN10, NT5E, ITGA4, ZFHX3, FAM13C, LOC646745, ABHD13, KPNA5, NDUFS2, FAHD2B, FAM90A13, PGAP2, APOBEC3C, NACA3P, COMMD3, LOC729078, DHX29,
PPP1R10, CYP4X1, CIMIP7, NUDT8, SACK1F, LOC93432, FABP5P1, CCDC87, DOK2, CYCS, NFIA, ASMTL-AS1, PDF, ACTB, FMO6P, P2RX1, ALB, HOPX, NR2E3, NIPSNAP3A, LOC646358, CNTD1, NUMA1, HEATR3, PCNX2,
GBP2, PMP2, OSR1, ZNF875, NUP62CL, ACTMAP, KLHL22, OPA3, ALOXE3, GLT6D1, ATP6V1F, DNM1, LILRA6, COG2, MIER3, EIF5A, CLUH, CDC42EP2, CACNA1I, AOPEP, OCLM, FBXO25, LEMD1, PRM1, NSG1,
ACSL3, LOC388572, ACTN2, DOK3, CSTL1, ETV3L, LOC283683, PPM1K, GARIN3, MS4A1, CRADD, LRTM1, PMM1, CDK2AP1, MEF2D, CCDC186, ANKHD1-EIF4EBP3, PCDHGA11, MGAT2, POLR3GL, LOC388436, NEK8, LOC344065, FLACC1, FSTL4,
FAM90A11, IRF5, FLJ45482, LOC646970, IRF3, NIPBL, CTAG2, PDGFRB, CYP27B1, GSC, CCT6B, GLIPR1L2, ETV1, C2CD2, DENND1B, B4GALT2, EQTN, PKP2, EHHADH, RMP64, GPRC5C, BORCS6, HOXC8, C9orf72, FAM25A,
USF3, IGF2BP2, CENPN, HMGN2, KCNQ3, FREM1, FUT8, COA6, HSP90AA1, NKX1-2, PPP1R9A, POM121, MIPEP, CHCHD3, TAFA2, GSTT2B, ABCD2, RTRAF, BLOC1S1, DPP3, CBY3, FBXO43, PLPPR5, CLNK, PRELID2,
AICDA, ALPL, FBXW11, PGM3, ARF2P, MUS81, DCP2, CSNK2A2, EPSTI1, NETO2, PDPK2P, FPGT, PAGR1, IGLON5, GSPT2, CAMKMT, DHX33, PLD4, BCHE, PGM2, DUSP16, LAMC3, ERVW-1, KIF3B, MBD4,
FCAMR, DDX51, IRS1, KLC1, C2CD4B, ARL17A, GCFC2, MYCLP1, HYLS1, MAP2K7, DPEP2, JCAD, ACTR2, POLD1, LINC02906, DLGAP4, CCDC117, HSP90AB5P, MOB1B, LINC01148, ASPM, B4GALNT4, GASK1B, FAM90A8, NAAA,
GIT1, KPNB1, ACTG2, LINC00314, AMELY, CCDC142, AP1G1, DLG1, LOC643438, NDUFAF8, PRXL2B, IHO1, PHF12, FBXO45, METTL13, PLEKHA6, METTL8, GMFG, MRNIP, PANK3, CUEDC1, ARHGAP23, IQSEC3, COBLL1, CYP3A43,
C13orf42, H3-7, OAF, ASB18, HSP90B3P, ORC1, MCCC1, MCM3, C12orf56, NAPG, HEPH, BRIX1, LOC642852, DEFB109B, DCTD, MX1, OBP2B, NRGN, GSKIP, PDHX, DEPDC1B, TMEM250, EMC3, PPID, FOXC1,
NEFL, DNMT3B, C11orf52, CNOT7, ASAP2, IL7R, DMAC2, PNPLA6, ETFRF1, FLG, YJU2, FOXJ3, LOC644135, PFN4, IMMT, EMX2, PPM1B, PRDM16, PELP1, LRRC37A5P, BSCL2, NELFB, PLA2G6, DMRTC2, ERC2,
ADPRHL1, FBN1, LOC646014, ACY1, C1orf216, H2BC11, CA3, POLR1E, NUP210P1, LETR1, NUP160, FIGNL1, INPP5J, CPEB3, OTUD7B, BICDL2, FMR1NB, C17orf67, ARL1, MYO19, LINC00200, EOLA2, LOC388813, LACRT, ARK2N,
MTMR2, MAFB, GLE1, DTNBP1, ICE2P2, EIF4EBP1, DHFRP1, KIR2DS2, BTF3P11, HSD17B13, PLEKHG4, NRM, ITCH, KCNRG, FGGY, CSTF2, LOC102725135, FBXL20, ARHGAP18, DPP10, IFT52, POLR2K, CATSPERD, LINC02897, CYP20A1,
PAXX, KANSL1-AS1, CASP12, MLF1, ANAPC4, FLJ39080, PLPP2, MRPL11, FAM90A25P, PRMT8, ACTR3C, GNB3, MID1, LAMA4, NXF1, LRRC37A, PNMA1, CCDC60, NUDT7, WASHC3, ISCA1, LAYN, KPTN, NXPH1, CIB4,
NDE1, DRC9, FAM171B, FSTL5, CPLX3, HDAC10, KLHL29, MARS2, POP4, PRG4, ECI2, MCF2L2, H4C1, OAT, LTA, COG3, CIP2A, KRT18P48, COX4I1, ME2, HMGN2P25, FAM8A1, NLRP7, KCNIP2, NXF2,
LENG8, PHETA2, CLCNKB, LOC402279, MRTO4, CHPF2, MMS22L, PAK2, MINDY4B, KIF14, ARHGEF1, NOP58, KDM2B, ALDH3A1, LSG1, CNOT3, MYT1L, CBX8, CPZ, CFL1, POLR2B, NR1D1, HOXD12, GRB2, EDRF1,
PHC1, CCT6A2P, PHOSPHO2, ERO1B, NCBP2, NELFA, EPHX3, DPPA2, LYPD5, DACH2, NME2P1, DUT, IFI44L, PPFIA3, MAP7D1, ESS2, NUCKS1, PPAT, MEOX1, KIF23, CCDC25, CCDC43, NDUFAB1, ADAP2, MROH8,
CHP2, GNA15, CXXC1, CDH1, LOC93463, MOP-1, CYP2AB1P, METTL3, CAMK1D, CCDC157, ANKRD6, BLZF1, KCNQ1DN, NSUN3, HDAC5, CST7, KMO, MACROD2, HCFC1, C9orf153, FHIP2A, CGB1, CHML, PKD1, FLI1,
CSNK1G2-AS1, LOC643355, PDZK1, GHDC, DHX30, PPP1R3D, ADAM12, PNMT, SAMTOR, KRT81, KIAA1614, GAS6, MARCHF2, FANCB, FZR1, AOX1, MYL12A, GSDMD, C11orf65, LOC442293, MAPK14, CASP8, POLR2F, BNIP3, FLJ46875,
PGAM1, LIN54, AGPAT5, GLOD4, MAPKAPK3, FOXP2, TESMIN, CEPT1, KAT6B, PHLDB2, DCTN4, CLGN, HIKESHI, FLRT1, GMPR, CSTPP1, GET4, GATM, AMIGO2, EBF2, FRAT2, FSBP, LPCAT3, HPS1, NR4A2,
ERI1, AMIGO1, CD19, MTFR1L, CCNG2, JMJD6, LRRC1, DNAI7, CHST5, MIX23, COPS4, KCTD9, CD74, TASL, CNPY2, POLR2J3, FHOD1, NADK, DNAAF4, KIF13A, HERC2P3, MCOLN1, LOC648761, HCG9, NTN4,
MTA1, LAGE3, DDX55, PBOV1, CSHL1, CDK4, KHDC1, LOC285768, LOC441601, METTL14, GPR75-ASB3, DESI2, CCM2L, KRT10, DEAF1, LIME1, MSL2, CDKN1C, FAM204A, HMBS, FHOD3, KLHL30-AS1, MLN, LOC440292, ABITRAM,
OTUD7A, H2AP, HOXD10, C19orf44, LINC02905, MYL12B, H2BC14, AFAP1, PRDX6, ATP1B3, NCKAP1, LOC391742, PLA2G15, LAPTM4B, MAGED2, NKX6-3, EIF4A2, E2F3, POTEE, ACP4, L3MBTL2, PPDPFL, PAFAH1B1, NT5C2, CEP55

Link: http://locate.imb.uq.edu.au/searchpages/HumanGO:0044424.shtml
